# response to selenium ion (GO:0010269)

Organism: Rattus norvegicus
Source: miEAA, GO Annotations indirect mature

microRNAs (18):
rno-let-7a-5p, rno-let-7b-5p, rno-let-7c-5p, rno-let-7d-3p, rno-let-7i-5p, rno-miR-129-5p, rno-miR-138-5p, rno-miR-145-5p, rno-miR-181a-5p, rno-miR-185-5p, rno-miR-223-3p, rno-miR-27a-3p, rno-miR-27b-3p, rno-miR-30a-5p, rno-miR-320-3p, rno-miR-378a-5p, rno-miR-382-5p, rno-miR-92a-3p
